Organism: Rattus norvegicus
Source: Rat Genome Database disease ontology annotations
Evidence codes: ISO sequence orthology

Genes annotated directly (1):
- Eya4 (EYA transcriptional coactivator and phosphatase 4): ISO from CTD; ISO from OMIM; ISO from ClinVar PMID:17576681

Disease: autosomal dominant nonsyndromic deafness 10
An autosomal dominant nonsyndromic deafness that is characterized by postlingual onset in the third or forth decade of life with a flat or gently downsloping audioprofiles and has material basis in mutation in the EYA4 gene on chromosome 6q23.
Identifier: DOID:0110542
Synonyms: autosomal dominant deafness 10; AUTOSOMAL DOMINANT NONSYNDROMIC HEARING LOSS 10; DFNA10
Parent terms: is a autosomal dominant nonsyndromic deafness
